tracheal metamere 6
Drosophila melanogaster, FlyBase phenotype annotations (phenotypic class, or the anatomical structure affected)

Segmental unit of the tracheal system that is mainly found in abdominal segment 4.

Identifier: FBbt:00005031
Synonyms: Tr6
Parent terms: is a dorsal ectoderm derivative; is a abdominal tracheal metamere
Child terms with annotated genes: embryonic/larval dorsal tracheal branch 6 (2); embryonic/larval ganglionic tracheal branch 6 (2)

Genes whose perturbation gives this phenotype (1):
- bnl (branchless): bnl<00857> (embryonic stage) PMID:8978613

Further genes annotated to more specific terms (3):
esg tkv unpg
